activities
Homo sapiens, Harmonizome dataset GeneRIF Biological Term Annotations

Set type: biological term
Association: gene-biological term associations from literature-supported statements describing functions of genes
Measurement: association by literature curation

Genes (1224):
A2M, ABCA1, ABCA4, ABCB1, ABCC1, ABCC4, ABCG2, ABCG5, ABCG8, ACADM, ACAN, ACE, ACHE, ACLY, ACO1, ACP3, ACP5, ACVR1, ADA, ADAM10, ADAM12, ADAM17, ADAM8, ADAM9, ADAMTS13,
ADAMTS8, ADAMTS9, ADAR, ADCYAP1, ADGRE5, ADH1B, ADIPOQ, ADK, ADM, ADRA1A, ADRA2C, ADRB2, AGER, AGL, AGO1, AGO2, AGRP, AGT, AHCYL1, AHR, AICDA, AIM2, AIMP1, AIRE, AKAP5,
AKR1B1, AKR1C1, AKR1C2, AKR1C3, AKT1, AKT2, ALOX15, ALOX5, ALPL, ALYREF, ANGPT1, ANGPTL3, ANO1, ANPEP, ANTXR1, ANXA5, AOC3, AOX1, APC, APEX1, APEX2, APOA1, APOA2, APOB, APOBEC3A,
APOBEC3B, APOBEC3C, APOBEC3G, APOBEC3H, APOD, APOE, APOH, APOM, APP, AREG, ARF6, ARHGAP35, ARHGEF5, ARHGEF6, ARNT, ARNT2, ASAH1, ASAH2, ATF1, ATF2, ATG5, ATM, ATP1A1, ATP2A1, ATP2A2,
ATP2B1, ATP2C1, ATP4A, ATP6AP2, ATP7A, ATP7B, ATR, ATRX, AURKA, AURKB, AXIN2, AXL, B4GALNT2, BABAM1, BACE1, BAD, BAG1, BARD1, BASP1, BAX, BAZ1A, BBC3, BCHE, BCL2, BCL2A1,
BCL2L11, BCL6, BCOR, BDKRB2, BDNF, BDP1, BECN1, BIRC5, BLM, BLVRA, BMI1, BMP15, BMP2, BNIP2, BNIP3, BRAF, BRCA1, BRCA2, BRD4, BSG, BST1, BST2, BTD, CAMK2G, CAMLG,
CAMP, CAPN1, CAPN2, CARD9, CARM1, CASP2, CASP3, CASP5, CASP6, CASP8, CASP9, CAT, CAV1, CBLB, CBX3, CCL11, CCL18, CCL2, CCL23, CCL26, CCL4, CCL5, CCN1, CCN2, CCNA2,
CCND1, CCNE1, CCNG2, CCNT1, CCNT2, CCR1, CD14, CD1D, CD200, CD24, CD274, CD300LF, CD38, CD44, CDA, CDC25B, CDC42, CDH1, CDHR5, CDK1, CDK2, CDK2AP1, CDK3, CDK4, CDK5,
CDK8, CDKN1A, CDKN1B, CDKN2B, CDX2, CEACAM1, CEACAM6, CEBPA, CEBPB, CEBPE, CENPI, CENPW, CEPT1, CES1, CES2, CETP, CFH, CFI, CFL1, CFTR, CHD1, CHD3, CHD4, CHEK1, CHGB,
CHORDC1, CHPF, CHRNA3, CHRNA9, CHSY1, CHTOP, CHUK, CKBE, CLCN3, CLDN1, CLDN5, CLK1, CLU, CMA1, CMTM5, CNSN, COBL, COL18A1, COL4A1, COMT, COPS2, COQ4, CORT, CRABP2, CREB1,
CREB3, CREBBP, CRP, CSF2, CSK, CSNK2A1, CSNK2A2, CSNK2B, CST3, CSTF3, CTBP1, CTHRC1, CTNNAL1, CTNNB1, CTNND1, CTSB, CTSD, CTSK, CTSL, CTSS, CTTN, CX3CR1, CXCL1, CXCL14, CXCL8,
CXCR2, CXCR3, CXCR4, CYB5A, CYB5B, CYB5R3, CYBB, CYP11A1, CYP17A1, CYP19A1, CYP1A1, CYP1A2, CYP24A1, CYP27A1, CYP27B1, CYP2A6, CYP2B6, CYP2C19, CYP2C9, CYP2D6, CYP2E1, CYP2J2, CYP3A4, CYP4F11, CYP4F2,
D2HGDH, DAG1, DAO, DAPK1, DAXX, DCLRE1C, DCN, DDX19B, DDX3X, DDX42, DEFA1, DEFB1, DEFB103B, DEFB4A, DEK, DGKB, DIAPH3, DIO1, DIO2, DIO3, DLC1, DLD, DLG1, DMBT1, DNA2,
DNAH12, DNAJB6, DNASE2, DNM1, DNMT1, DPP10, DPP4, DPYD, DPYSL3, DRD4, DSC1, DSG1, DSTN, DUSP10, DUSP16, DUSP6, DYNC1H1, DYNC2H1, E2F4, EDN1, EFNB2, EGFR, EHMT1, EIF2AK2, EIF4A1,
EIF4B, EIF4G1, ELANE, ELAVL1, ELK1, ENO1, ENOX2, ENPP1, EP300, EPHA3, EPHB2, EPHB4, EPHX1, EPHX2, EPS8, ERBB2, ERBB3, ERBB4, ERCC6, ERG, ERN1, ESR1, ESRRA, ETS1, ETS2,
ETV6, EXO1, EZH2, F10, F13A1, F2, F3, F5, F7, F8, FAAP24, FADS1, FADS2, FAM170A, FANCM, FASLG, FBH1, FCER2, FDCSP, FECH, FEN1, FERMT3, FGF1, FGF18, FGF2,
FGFR2, FHOD1, FIS1, FLI1, FLNA, FLT1, FLT3, FN1, FOXL2, FOXO1, FOXO3, FOXP1, FPR3, FRG1, FUS, FUT6, FXN, G6PD, GAD1, GAP43, GAS5, GAS6, GATA1, GATA4, GBA1,
GBA2, GC, GCK, GCKR, GDF15, GDF9, GEM, GEN1, GGCX, GGT1, GH1, GHRL, GHSR, GJB2, GKN1, GLI1, GLIS2, GLRX3, GLS, GLUD1, GLUD2, GNA13, GNAI1, GOT1, GP1BA,
GPD1, GPER1, GPI, GPLD1, GPR132, GPR4, GPT, GPX1, GPX3, GPX4, GRB2, GRIN1, GRIN2B, GRIN3B, GSK3B, GSR, GSTA1, GSTT1, GTF2H4, GUCA1A, GYS1, HACL1, HADHA, HADHB, HAS1,
HAS2, HAS3, HAVCR2, HAX1, HDAC10, HDAC3, HDAC6, HEXA, HEXB, HFE, HIF1A, HK2, HLA-E, HMGA2, HMGB1, HMOX1, HNF1A, HNF4A, HNRNPD, HNRNPK, HOXB7, HOXB9, HOXD3, HRAS, HSD11B1,
HSD11B2, HSD17B6, HSF1, HSP90AA1, HSP90AA2P, HSPA1A, HSPA4, HSPG2, HTN3, HTR1A, HTR2C, HTT, HUWE1, ICAM1, ICAM3, ID1, IFI16, IFIT3, IFITM1, IFITM2, IFITM3, IFNA1, IFNA2, IFNAR1, IFNAR2,
IFNB1, IFNG, IGF1, IGF1R, IGF2R, IGFBP3, IGFBP5, IGHMBP2, IKBKB, IKBKG, IKZF1, IKZF2, IKZF3, IL10, IL12A, IL13, IL15, IL17A, IL18, IL1A, IL1B, IL1R2, IL23A, IL24, IL27,
IL33, IL4, IL4R, IL7R, IL9, ING1, ING4, INHA, INPPL1, INS, IQGAP1, IQSEC1, IRF1, IRF3, IRF4, IRF5, IRF8, IST1, ITGA2B, ITGA4, ITGA5, ITGAM, ITGAV, ITGAX, ITGB1,
ITGB2, ITGB5, ITPKA, JAG1, JAK2, JUN, KAT2A, KAT5, KAT6B, KAT8, KCND3, KCNIP2, KCNMA1, KCTD10, KDM2A, KDM5B, KDR, KIF2A, KIF2B, KIF2C, KL, KLB, KLF11, KLF5, KLF9,
KLK3, KLK4, KLK5, KLK7, KLRK1, KMT2A, KRAS, KRT18, KYAT1, LAMA1, LAMA5, LAMP2, LARGE1, LARP4, LBP, LCK, LCLAT1, LCT, LDHAL6A, LDHB, LEP, LGALS1, LGALS3, LGALS9, LHCGR,
LIN9, LIPC, LIPE, LIPG, LMAN1, LMO4, LNPEP, LNX1, LOX, LPAR5, LPL, LRP1, LRP1B, LRRK2, LTA4H, LTC4S, LTF, LYN, LYNX1, MAFA, MAP2K4, MAPK1, MAPK11, MAPK14, MAPK15,
MAPK3, MAPK7, MAPK8, MAPT, MARCHF5, MARCO, MAT1A, MAX, MC3R, MC4R, MCFD2, MCM10, MDFI, MDM2, MED29, MEFV, MEN1, MEP1B, MET, MFN1, MFN2, MIB1, MICA, MICB, MIF,
MIR126, MIR129-1, MIR129-2, MIR141, MIR155, MIR181A1, MIR184, MIR185, MIR205, MIR22, MIR26B, MIR98, MITF, MKI67, MLH1, MMP1, MMP14, MMP17, MMP2, MMP3, MMP9, MOCOS, MOV10, MPO, MPZL1,
MRE11, MRFAP1, MS4A1, MSH2, MSH3, MSR1, MST1R, MT-CO2, MT-CYB, MTOR, MTTP, MUC4, MUTYH, MXI1, MYB, MYC, MYCBP, MYCN, MYH10, MYH9, MYO3A, MYOCD, NAA10, NAMPT, NAT1,
NAT2, NCAM1, NCF1, NCOA2, NCOA3, NCSTN, NDRG1, NDRG2, NDUFB10, NEIL3, NEK2, NES, NEWENTRY, NF1, NFAT5, NFATC4, NFE2L2, NFKB1, NGB, NGF, NGFR, NIN, NKX2-1, NKX2-5, NLGN1,
NME1, NMNAT1, NMT1, NOG, NOS1, NOS2, NOS3, NOX1, NOX4, NPFF, NPM1, NPM2, NPM3, NPRL3, NQO1, NR1H3, NR1I2, NR2F2, NR3C1, NR4A1, NR5A1, NR5A2, NRP1, NRP2, NTF3,
NTF4, NTHL1, NTRK1, NUCLEOLIN, NUP214, OCLN, OGG1, OPN1LW, ORC1, OSM, OXCT1, OXSR1, OXTR, PABPC1, PAFAH1B1, PAOX, PAPOLG, PAPSS1, PARD3, PARG, PARK7, PARP1, PAX3, PAX4, PAXIP1,
PC, PCCA, PCNA, PDCD1, PDCD1LG2, PDCD5, PDE4A, PDGFB, PDGFRA, PDLIM5, PDX1, PEA15, PEBP1, PECAM1, PEPD, PGF, PGPEP1, PGR, PGRMC1, PHB1, PHKA2, PHLPP1, PHLPP2, PIK3CA, PIK3CB,
PIK3CG, PIK3R2, PIK3R5, PIK3R6, PIM1, PIM2, PIM3, PINK1, PITX2, PIWIL1, PKM, PKN1, PLA2G2A, PLA2G6, PLA2G7, PLAAT2, PLAAT4, PLAGL1, PLAGL2, PLAT, PLAU, PLEKHA8, PLG, PLK1, PLOD3,
PLTP, PLXNB1, PMEPA1, PML, PMS2, PNPLA2, PNPLA3, POLG, POLK, POLL, POLM, PON1, PON2, PON3, POR, POT1, POU5F1, PPA1, PPARA, PPARG, PPARGC1A, PPFIA2, PPFIBP1, PPID, PPIP5K2,
PPP1CC, PPP1R3A, PPP2R2B, PPP3R1, PRC1, PRDM2, PRDX6, PREP, PRIMPOL, PRKAB1, PRKACA, PRKDC, PRKG1, PRMT5, PROC, PROM1, PROS1, PRSS3, PRSS50, PRUNE2, PSEN1, PSMB9, PSRC1, PTEN, PTGER3,
PTGER4, PTGR1, PTGS1, PTGS2, PTH, PTHLH, PTK2, PTK2B, PTN, PTPN1, PTPN11, PTPN6, PTPRC, PTPRZ1, PTTG1, PTX3, PXN, PYGM, QDPR, RABL6, RAC1, RACGAP1, RAD51, RAD51D, RAD52,
RAD9A, RAG1, RAG2, RANBP2, RANGAP1, RAP1GAP, RARA, RASA1, RASA4, RASSF1, RASSF5, RB1, RB1CC1, RBBP8, RDX, RECK, RECQL, RECQL4, RECQL5, REG3A, RELA, RELN, REN, RET, RETN,
RHOA, RHOB, RHOC, RHOG, RICTOR, RLN2, RLN3, RMND1, RNASE3, RNF111, RNF152, RNF213, RNF8, RNPEP, RNU1-4, ROCK1, ROCK2, ROR2, RPE65, RPL39L, RPS13, RPS6KB1, RPSA, RUNX1, RUNX2,
RUNX3, RXFP1, RXFP2, RXFP3, S100A4, S100A6, S100A7, S100A8, S100A9, S1PR1, SAMHD1, SAT1, SCARA3, SCD, SCGB3A1, SDHA, SEMA3A, SEMA3F, SEMA4D, SENP6, SERPINB5, SERPINC1, SERPINE1, SERPINF1, SET,
SETMAR, SFTPD, SGPL1, SH3GL1, SIAE, SIK2, SIM2, SIN3B, SIRT1, SIRT3, SIRT5, SKI, SLAMF6, SLC12A1, SLC12A2, SLC16A2, SLC22A1, SLC22A2, SLC22A3, SLC22A4, SLC22A5, SLC22A6, SLC26A4, SLC2A1, SLC2A3,
SLC31A1, SLC47A1, SLC47A2, SLC4A4, SLC6A3, SLC9B2, SLPI, SLURP1, SLX4, SMAD1, SMAD3, SMAD5, SMAD7, SMARCA4, SMARCA5, SMARCAL1, SMOX, SMYD3, SNAI1, SNAI2, SNCA, SND1, SOAT1, SOD1, SOD2,
SORL1, SP1, SP3, SPP1, SPTLC2, SRC, SRD5A1, SRD5A2, SREBF1, SRPK1, SRSF1, SSB, STAB1, STAR, STAT1, STAT3, STAT6, STK11, STK3, STK39, STN1, STRADA, STUB1, SUDS3, SULF1,
SULF2, SUMF1, SUMF2, SUMO1, SUPT16H, SYK, TAC1, TACR1, TAF15, TAF7, TARBP2, TBP, TBX20, TBX21, TCF3, TDG, TELO2, TERF1, TERF2, TERT, TFF1, TGFB1, TGFB1I1, TGFBR2, TGM2,
TH, THBS1, THEM4, THRA, THRB, TIGAR, TIMP1, TIMP2, TIMP3, TIPIN, TJP1, TKFC, TLCD3A, TLR2, TLR3, TLR4, TM4SF5, TMEM106B, TMPO, TMPRSS2, TMSB4X, TNF, TNFAIP1, TNFRSF13C, TNFRSF1A,
TNFRSF9, TNFSF10, TNFSF13, TNFSF13B, TNFSF15, TOP1, TOP2A, TOP2B, TP53, TP53BP1, TP63, TP73, TPI1, TPO, TPSAB1, TPT1, TRA, TRAF1, TRAPPC2, TRD, TREX1, TRIB2, TRIM27, TRIM28, TRIM29,
TRIM32, TRIM5, TRMT5, TRPC1, TRPC5, TRPV1, TRRAP, TSC22D3, TSHR, TSPY1, TTPA, TXNDC17, TXNRD1, TYMP, TYMS, TYRO3, UBE2I, UBE2V1, UBE2V2, UBTF, UGT1A1, UGT1A7, UGT1A8, UGT1A9, UGT2B10,
UGT2B17, UGT2B4, UGT2B7, UIMC1, UMOD, UNG, UPF1, UPF2, UPF3B, USP17L9P, VCAM1, VDR, VEGFA, VEGFB, VWF, WARS1, WASL, WNK1, WNT5A, WRN, WT1, WWP1, WWTR1, XCL1, XDH,
XIAP, XRCC2, XRCC5, XYLT1, YAP1, YARS1, YBX1, YWHAZ, YY1, ZBP1, ZBTB7A, ZCCHC12, ZEB2, ZFP36, ZNF274, ZNF383, ZNF384, ZNF394, ZNF415, ZNF425, ZNF446, ZNF552, ZSCAN16, ZYX
